Organism: Mus musculus
Source: DIANA-TarBase v9

Targets supported by HITS-CLIP (348):
Abhd13, Abhd18, Abhd2, Acox1, Acsl4, Actn4, Ammecr1, Ankib1, Ankrd11, Ankrd44, Ankrd52, Arf6, Arhgap21, Arid1a, Arid5b, Arl4c, Arpc5, Asah2, Asb3, Ash1l, Atad1, Atad2b, Atp2b4, B230219D22Rik, Bach1,
Bcl11b, Birc6, Bltp1, Braf, Brd1, Brd10, Btaf1, Btbd7, C2cd5, Cand1, Cbfb, Ccm2, Ccnb2, Ccnt2, Ccp110, Cct8, Cd47, Cdc14b, Cdc27, Cdk17, Cdk8, Cep350, Cep85l, Chd2, Chd4,
Chd7, Chml, Chmp2b, Ckap5, Clpx, Cltc, Cnot6l, Cnot9, Cog3, Cog5, Cope, Cops2, Crbn, Crebrf, Crot, Cse1l, Ctnnb1, Ctsc, Cux1, D5Ertd579e, Dcp1a, Dennd4a, Dennd4c, Dennd6a, Dhx15,
Dido1, Dmxl1, Dnajc13, Drg2, Dusp10, Dym, Dync1i2, Dyrk2, Eif3a, Eif5, Epc2, Epn1, Eprs1, Ezh2, Fam117b, Fam120a, Fam221a, Farp1, Farsb, Fbxl20, Fbxl5, Fbxo33, Fip1l1, Fnip1, Fyttd1,
Fzd7, Galnt1, Gapvd1, Gbp8, Gdi2, Gfm1, Ghitm, Gigyf1, Gigyf2, Gng2, Grcc10, Gtf3c1, Gucy1b1, Hacd3, Hdac4, Hexim1, Hif1a, Hipk1, Hnrnpa2b1, Hnrnpm, Hnrnpu, Hprt1, Huwe1, Iars1, Idh3b,
Ikzf2, Ipcef1, Ipo7, Ivns1abp, Jag2, Jarid2, Jmjd1c, Jmy, Kat2b, Kat6a, Kcnq5, Kdm6a, Kidins220, Kif18a, Kif3b, Klhdc3, Klhl22, Kmt2c, Kmt5b, Lcorl, Lcp2, Lgr5, Litaf, Lmnb1, Lpcat3,
Lrpprc, Lztr1, Man1c1, Map4k4, Mapk1, Mbd5, Mbnl2, Mdfic, Melk, Mettl14, Mgat4a, Mlxip, Mmp11, Mms22l, Mnat1, Mob4, Mrpl27, Msi2, Mtch1, Mtf1, Mtx2, Mycbp2, Mzt1, Nars2, Ncoa6,
Ncoa7, Ndufs4, Ndufs8, Necap1, Nek7, Nfat5, Nfatc3, Nfkb1, Nop9, Npm1, Nptn, Nr4a2, Nr4a3, Nsd1, Nsd3, Nucks1, Nucleolin, Nuf2, Nufip2, Nup98, Otud4, Otulinl, Oxr1, Pcnx1, Pde7a,
Pdik1l, Pdpk1, Pds5a, Pdzd8, Pex5, Pex6, Phip, Pi4k2b, Pik3c2a, Pim3, Pip5k1b, Plcxd2, Plrg1, Pnpla8, Pola1, Polr2a, Ppp1r12a, Ppp3cb, Ppp3r1, Prelid3b, Prpf19, Prpf4b, Prps1l3, Prrc2c, Psme4,
Ptk2b, Pum2, Pura, Pwp1, Qki, Qrich1, Rac2, Rad21, Ranbp2, Ranbp9, Rap1b, Rapgef6, Rasgrp1, Rbl2, Rbm5, Rbx1, Rest, Rev3l, Rfx3, Rfx5, Rgs10, Rictor, Rlf, Rnf115, Rnf19a,
Rnf2, Rnf34, Rps27l, Rps6kb1, Rreb1, Rspry1, S2bpcox16, Sanbr, Scaf11, Sec24a, Sec24c, Senp2, Septin7, Sesn3, Setd5, Setd7, Shoc2, Sin3b, Skic2, Slc23a2, Smc4, Smg1, Smurf2, Snx2, Snx27,
Snx6, Son, Spopl, Spred1, Spry1, Sptbn1, St8sia4, Stag1, Stat5a, Stk24, Stk38l, Strbp, Stxbp3, Supt4a, Swap70, Swt1, Taf1, Taf5, Taok1, Tcp1, Tent5a, Tet2, Tle4, Tln1, Tmed7,
Tmem39a, Tnks2, Tnrc6a, Tnrc6b, Tnrc6c, Top1, Traf6, Trim24, Trim33, Trim59, Trip11, Trip12, Trrap, Tsc22d2, Txnrd1, Tyk2, U2surp, Uba6, Ube3a, Ubqln4, Ubr7, Ugcg, Ugp2, Umps, Unc119b,
Usp9x, Uty, Vbp1, Vps37a, Vps54, Wac, Wipf1, Xiap, Xpo1, Xpo6, Yy1, Zbtb34, Zbtb41, Zcchc24, Zdhhc5, Zeb2, Zfp281, Zfp292, Zfp827, Zfp948, Zftraf1, Zmynd8, Zranb2

microRNA: mmu-miR-669g
